Gene list: Renal function-related traits (BUN)
Species: Homo sapiens
Database: Harmonizome dataset GWAS Catalog SNP-Phenotype Associations
Link: https://www.ebi.ac.uk/gwas/search?query=Renal function-related traits (BUN)
Set type: phenotype
Association: gene-phenotype associations by manual GWAS curation
Measurement: genetic association by data aggregation from genome-wide association and other genetic association studies

Genes (11):
SLC14A2, LOC101928338, MECOM, GBA1LP, WDR72, PAX8, BCAS3, HECTD4, UNCX, GNAS, TFAP2B
